Life stage: adult Ce (part 1 of 4)
Species: Caenorhabditis elegans
Database: WormBase development annotations
Description: The stage that begins when a C.elegans individual is fully-developed and has reached maturity.
Identifier: WBls:0000041
Parent terms: is a nematode adult; part of postembryonic Ce
Child terms with annotated genes: adult male Ce (3); adult hermaphrodite Ce (103)

Genes expressed at this stage (1364):
- 21ur-1: WBPaper00031962
- 21ur-5101: WBPaper00031962
- aap-1: WBPaper00005614
- aass-1: WBPaper00055974
- aat-1: WBPaper00006525; WBPaper00060013
- abce-1: WBPaper00006525; WBPaper00024370
- abf-1: WBPaper00005130
- abf-2: WBPaper00005130; WBPaper00031463
- abl-1: WBPaper00024301
- abtm-1: WBPaper00038292
- abu-14: WBPaper00045960
- acbp-5: WBPaper00038378
- ace-2: WBPaper00006040
- ace-3: WBPaper00006040
- acn-1: WBPaper00006295
- aco-1: WBPaper00005281; WBPaper00005703
- acr-2: WBPaper00035548; WBPaper00037700
- acr-23: WBPaper00044071
- acr-5: WBPaper00003757; WBPaper00006525
- acs-1: WBPaper00040893
- acs-3: WBPaper00037667
- acs-4: WBPaper00046981
- act-1: WBPaper00006218; WBPaper00035977
- act-2: WBPaper00027028
- act-4: WBPaper00001850
- act-5: WBPaper00025171
- adbp-1: WBPaper00032169
- adh-1: WBPaper00065237
- adr-1: WBPaper00005596; WBPaper00032118
- adr-2 (Double-stranded RNA-specific adenosine deaminase adr-2): WBPaper00032118
- adt-1: WBPaper00005189; WBPaper00005281
- adt-2: WBPaper00038069
- aex-3: WBPaper00006525; WBPaper00026926
- aex-4: WBPaper00032261
- age-1: WBPaper00006525; WBPaper00041188
- agef-1: WBPaper00040913
- agr-1: WBPaper00006525; WBPaper00030960
- ags-3: WBPaper00006525; WBPaper00040078
- ahr-1: WBPaper00013450
- aipl-1: WBPaper00038403
- air-1: WBPaper00003325
- air-2: WBPaper00003320
- alg-1: WBPaper00006525; WBPaper00034755; WBPaper00040911
- alg-2: WBPaper00040911; WBPaper00054758
- alg-3: WBPaper00035890
- alg-5: WBPaper00051404; WBPaper00065028
- alkb-8: WBPaper00040395
- alp-1: WBPaper00006525; WBPaper00026945; WBPaper00032968
- alr-1: WBPaper00025052; WBPaper00029055; WBPaper00040420
- aman-2: WBPaper00006525; WBPaper00027768
- anc-1: WBPaper00005468
- ant-1.1 (ADP/ATP translocase): WBPaper00031899; WBPaper00033159
- ant-1.2: WBPaper00031899
- ant-1.3: WBPaper00031899
- apl-1: WBPaper00000873; WBPaper00005281; WBPaper00029072; 1 more
- apn-1 (Apurinic-apyrimidinic endonuclease): WBPaper00055664
- app-1: WBPaper00004924
- apx-1: WBPaper00034675
- aqp-8: WBPaper00030881
- arf-1: WBPaper00006525; WBPaper00024631
- arf-5: WBPaper00024631
- arf-6: WBPaper00024631
- arg-1: WBPaper00034675
- ari-1.1: WBPaper00006525; WBPaper00027075
- arl-8: WBPaper00006525; WBPaper00036285
- arrd-15: WBPaper00002318; WBPaper00038444
- arrd-17: WBPaper00040739
- asah-1: WBPaper00006525; WBPaper00065849
- asah-2: WBPaper00005230
- asb-1: WBPaper00028999
- asb-2: WBPaper00028999
- asfl-1: WBPaper00032922
- asna-1: WBPaper00002318; WBPaper00006525
- asp-1: WBPaper00004299
- asp-6: WBPaper00028758
- asps-1: WBPaper00005281; WBPaper00038444
- ast-1: WBPaper00027206; WBPaper00029055; WBPaper00053860
- atf-2: WBPaper00029055; WBPaper00041324
- atg-13: WBPaper00005281; WBPaper00033109
- atg-18: WBPaper00006525; WBPaper00056905
- atl-1: WBPaper00004326
- atx-2: WBPaper00027758; WBPaper00024551
- atx-3: WBPaper00006525; WBPaper00029047
- avr-15: WBPaper00002920; WBPaper00051453
- azyx-1: WBPaper00066009
- B0034.1: WBPaper00005281; WBPaper00013312; WBPaper00046933
- B0272.3: WBPaper00002319; WBPaper00006525
- B0454.5: WBPaper00046887
- B0507.1: WBPaper00033118
- bah-1: WBPaper00035152
- bam-2: WBPaper00006123
- bar-1: WBPaper00024331
- bcl-7: WBPaper00046304
- bcmo-1: WBPaper00034663
- bec-1: WBPaper00006525; WBPaper00026705; WBPaper00031028
- best-13: WBPaper00006525; WBPaper00046933
- bicd-1: WBPaper00037977
- bir-1: WBPaper00005345
- bir-2: WBPaper00003470
- bli-1: WBPaper00044857; WBPaper00066195
- bli-3: WBPaper00004841
- blmp-1: WBPaper00029055; WBPaper00045017
- bnc-1: WBPaper00050590; WBPaper00051453
- bre-1: WBPaper00006525; WBPaper00027362; WBPaper00038444
- bro-1: WBPaper00006525; WBPaper00030954; WBPaper00031355
- bus-12: WBPaper00037686
- bus-2: WBPaper00037686
- bus-4: WBPaper00037686
- bus-5: WBPaper00049393
- C05G5.1: WBPaper00029055; WBPaper00038444
- C06G1.1: WBPaper00045871
- C09D4.1: WBPaper00006525; WBPaper00025169
- C09F5.1: WBPaper00053826
- C17E4.2: WBPaper00042170
- C33D9.6: WBPaper00042170
- C35E7.4: WBPaper00027076
- C38H2.2: WBPaper00006525; WBPaper00027670
- cacn-1: WBPaper00035978
- cah-4: WBPaper00035094; WBPaper00037599
- cah-5: WBPaper00037599
- calu-1 (EF-hand domain-containing protein;Reticulocalbin-3): WBPaper00006525; WBPaper00038444; WBPaper00065201
- cam-1: WBPaper00003851
- cas-1: WBPaper00041203
- casy-1: WBPaper00006525; WBPaper00031647
- cat-4: WBPaper00046585
- catp-5: WBPaper00035239
- cav-1: WBPaper00003590; WBPaper00030848; WBPaper00054796
- cbp-1: WBPaper00006525; WBPaper00045253
- cbs-1: WBPaper00006525; WBPaper00040626
- ccdc-55: WBPaper00006525; WBPaper00040713
- ccf-1: WBPaper00026675
- ccpp-1: WBPaper00040278
- ccr-4: WBPaper00027076
- cct-1: WBPaper00002985; WBPaper00006525
- cdc-25.1: WBPaper00003402
- cdc-25.2: WBPaper00006525; WBPaper00049492
- cdc-25.4: WBPaper00050301
- cdc-42 (Cell division control protein 42 homolog): WBPaper00059357
- cdc-48.1: WBPaper00027630; WBPaper00060254
- cdc-48.2: WBPaper00027630
- cdd-1: WBPaper00005385
- cdd-2: WBPaper00005385
- cdh-3: WBPaper00013312; WBPaper00046933
- cdh-4: WBPaper00006525; WBPaper00031584
- cdk-8: WBPaper00042082
- cdl-1 (Histone RNA hairpin-binding protein): WBPaper00005142; WBPaper00041373
- cdr-1: WBPaper00005560
- cdt-1: WBPaper00005912; WBPaper00027758
- cec-1 (Chromo domain-containing protein cec-1): WBPaper00055193
- cec-6: WBPaper00055193
- ced-1: WBPaper00055790
- ced-10: WBPaper00029000
- ced-3 (Cell death protein 3 subunit p17): WBPaper00029147; WBPaper00050384
- ced-4: WBPaper00001637; WBPaper00006525; WBPaper00040236
- ced-5: WBPaper00055790
- ceh-13: WBPaper00005094; WBPaper00005911; WBPaper00029055; 3 more
- ceh-14: WBPaper00029055; WBPaper00042307
- ceh-16: WBPaper00006525; WBPaper00027076; WBPaper00034732
- ceh-2: WBPaper00005973; WBPaper00013312; WBPaper00029055; 1 more
- ceh-22: WBPaper00002011; WBPaper00005167; WBPaper00027082
- ceh-24 (Homeobox protein ceh-24): WBPaper00003015; WBPaper00029055; WBPaper00052967
- ceh-28: WBPaper00006525; WBPaper00029055; WBPaper00031358
- ceh-30: WBPaper00031299
- ceh-32: WBPaper00004825; WBPaper00029055
- ceh-34: WBPaper00029055; WBPaper00033137
- ceh-36: WBPaper00006146; WBPaper00029055
- ceh-37: WBPaper00006146; WBPaper00029055
- ceh-38: WBPaper00003098; WBPaper00029055
- ceh-6: WBPaper00004617; WBPaper00029055
- ceh-60: WBPaper00029055; WBPaper00056550
- ceh-63: WBPaper00029055; WBPaper00040555
- ceh-7: WBPaper00003393; WBPaper00029055
- ceh-88: WBPaper00005281; WBPaper00006525; WBPaper00029055
- cep-1: WBPaper00031605
- cest-17: WBPaper00024505
- cfi-1: WBPaper00005226; WBPaper00051453
- cgh-1: WBPaper00004905
- cgr-1: WBPaper00026855
- chat-1: WBPaper00037899
- chd-3: WBPaper00037765
- chdp-1: WBPaper00049835
- che-7 (Innexin): WBPaper00034741; WBPaper00049897
- chk-2: WBPaper00004454; WBPaper00004525
- chkr-2: WBPaper00004525
- chn-1: WBPaper00006537; WBPaper00024334
- cho-1: WBPaper00030822
- chs-1: WBPaper00004881
- cht-1: WBPaper00005166; WBPaper00027758
- chts-1: WBPaper00041310
- chup-1: WBPaper00006525; WBPaper00040950
- cic-1: WBPaper00042082
- cid-1: WBPaper00027660
- cima-1: WBPaper00043941
- cki-1: WBPaper00003201; WBPaper00006027
- cki-2: WBPaper00040043
- cle-1: WBPaper00004615
- clec-160: WBPaper00054897
- clec-38: WBPaper00031828
- clec-4 (C-type LECtin): WBPaper00061236
- clh-1: WBPaper00003816
- clh-4: WBPaper00003797
- clh-6: WBPaper00006525; WBPaper00065267
- clk-2: WBPaper00004941
- cln-3.1: WBPaper00006525; WBPaper00027030
- clp-1: WBPaper00006525; WBPaper00040962
- cnb-1: WBPaper00005483; WBPaper00024454
- cng-1: WBPaper00025017
- cng-3: WBPaper00024571
- cnp-2: WBPaper00031989
- cnp-3 (Calcineurin-interacting protein 3): WBPaper00031862
- cnx-1: WBPaper00006525; WBPaper00026928
- cof-2: WBPaper00024680
- cog-1: WBPaper00041778; WBPaper00056194
- coh-1: WBPaper00004722; WBPaper00005937
- col-12: WBPaper00000748; WBPaper00001274; WBPaper00002512
- col-13: WBPaper00000748; WBPaper00001274
- col-14: WBPaper00000748; WBPaper00002512
- col-19: WBPaper00000748; WBPaper00001397; WBPaper00002222; 3 more
- col-43: WBPaper00025069
- col-7: WBPaper00000748; WBPaper00002222
- comt-4 (O-methyltransferase): WBPaper00062565
- coq-8: WBPaper00027036
- cpi-2 (Cystatin cpi-2): WBPaper00024997; WBPaper00027761
- cpin-1: WBPaper00024997
- cpl-1: WBPaper00005099; WBPaper00006525; WBPaper00027761
- cpr-1: WBPaper00003232; WBPaper00003671
- cpr-3: WBPaper00002373; WBPaper00006525
- cpr-4: WBPaper00002373; WBPaper00051521
- cpr-5: WBPaper00002373
- cpr-6: WBPaper00002373
- cpz-1: WBPaper00004821; WBPaper00006379; WBPaper00027761
- crh-1: WBPaper00005563; WBPaper00029055
- crml-1: WBPaper00032941; WBPaper00038444
- crt-1: WBPaper00004858; WBPaper00004880
- csb-1: WBPaper00005346
- csk-1 (Serine-threonine/tyrosine-protein kinase catalytic domain-containing protein;Tyrosine-protein kinase csk-1): WBPaper00032904
- csp-1: WBPaper00042142
- csq-1: WBPaper00004468
- csr-1: WBPaper00035270; WBPaper00061137
- ctbp-1: WBPaper00046138
- ctsa-1.1: WBPaper00005281; WBPaper00006525; WBPaper00027758
- cua-1: WBPaper00003292
- cuc-1: WBPaper00003292
- cul-1: WBPaper00029221
- cul-2: WBPaper00003829
- cul-4 (Cullin-4): WBPaper00005912
- cul-5: WBPaper00006525; WBPaper00028947
- cwn-1: WBPaper00001743; WBPaper00028436
- cwn-2: WBPaper00001743; WBPaper00028436; WBPaper00035405; 2 more
- cyb-1: WBPaper00035305; WBPaper00051501
- cyb-3: WBPaper00027758; WBPaper00035305; WBPaper00051501; 1 more
- cyc-2.1: WBPaper00042543
- cye-1: WBPaper00005708; WBPaper00006525
- cyk-1: WBPaper00041258
- cyn-16: WBPaper00005232
- cyn-4: WBPaper00024263
- cyn-5 (Peptidyl-prolyl cis-trans isomerase 5): WBPaper00005482; WBPaper00006525
- cyn-8: WBPaper00003528
- cyp-35A2: WBPaper00004966; WBPaper00037704
- cyp-35A3: WBPaper00029387
- cysl-1: WBPaper00040881
- D2007.1: WBPaper00031003; WBPaper00036040
- D2096.6: WBPaper00042274
- daao-1 (D-amino-acid oxidase): WBPaper00040844
- dab-1: WBPaper00006219
- dach-1: WBPaper00060921
- daf-11: WBPaper00003992
- daf-12 (Nuclear hormone receptor HR3;Nuclear hormone receptor family member daf-12): WBPaper00004422
- daf-16: WBPaper00027062; WBPaper00027076; WBPaper00029055; 4 more
- daf-18: WBPaper00026795; WBPaper00027108
- daf-19: WBPaper00029055; WBPaper00037652
- daf-2: WBPaper00006525; WBPaper00040492; WBPaper00040810; 1 more
- daf-22: WBPaper00032517
- daf-28: WBPaper00005807
- daf-31: WBPaper00006525; WBPaper00045886
- daf-36: WBPaper00027186
- daf-37: WBPaper00041157
- daf-4: WBPaper00024510
- daf-6: WBPaper00046933
- daf-7: WBPaper00002600; WBPaper00050676; WBPaper00048391
- daf-8: WBPaper00035610
- daf-9: WBPaper00005054; WBPaper00005086; WBPaper00006519
- dao-5: WBPaper00006525; WBPaper00041268
- dat-1: WBPaper00031346
- daz-1: WBPaper00003942; WBPaper00004290; WBPaper00024625
- dbl-1: WBPaper00003401; WBPaper00003454
- dcap-1 (mRNA-decapping enzyme 1): WBPaper00006525; WBPaper00040559
- dcs-1: WBPaper00006128
- ddo-1: WBPaper00040844
- ddo-2: WBPaper00040844
- ddo-3: WBPaper00006525; WBPaper00040844; WBPaper00055548
- ddr-1: WBPaper00041722
- ddr-2: WBPaper00006525; WBPaper00041722
- del-1: WBPaper00003757; WBPaper00006525; WBPaper00050214; 1 more
- dgk-3: WBPaper00002318; WBPaper00006525
- dgn-1: WBPaper00027321
- dhp-1: WBPaper00004552
- dhp-2: WBPaper00004552
- dhs-21 (L-xylulose reductase): WBPaper00005281; WBPaper00038308
- dhs-23: WBPaper00006525; WBPaper00029387
- dhs-31: WBPaper00005281; WBPaper00013312
- die-1: WBPaper00029055; WBPaper00041778
- dif-1 (Protein dif-1): WBPaper00002188
- dig-1: WBPaper00006525; WBPaper00028377
- dim-1: WBPaper00005804
- din-1: WBPaper00005281; WBPaper00024451
- dip-2: WBPaper00055562
- djr-1.1: WBPaper00041086
- djr-1.2: WBPaper00006525; WBPaper00041086
- dkf-1: WBPaper00027322
- dkf-2: WBPaper00005281; WBPaper00006525; WBPaper00035080; 1 more
- dlg-1: WBPaper00004983
- dma-1: WBPaper00040470
- dmd-3 (Doublesex- and mab-3-related transcription factor dmd-3): WBPaper00031953; WBPaper00055982
- dnpp-1 (Aspartyl aminopeptidase): WBPaper00005281; WBPaper00042055
- dop-1: WBPaper00006180; WBPaper00049635
- dpy-13: WBPaper00002512
- dpy-2 (Cuticle collagen dpy-2): WBPaper00027076
- dpy-22: WBPaper00005281; WBPaper00025050
- dpy-31: WBPaper00024637
- dpy-5: WBPaper00027361
- dpy-7: WBPaper00002512; WBPaper00002736; WBPaper00005815; 1 more
- dre-1: WBPaper00006525; WBPaper00029151; WBPaper00036040
- drh-3: WBPaper00031021; WBPaper00035270
- drp-1 (Dynamin-1-like protein drp-1): WBPaper00003790
- drr-2: WBPaper00036246
- dsc-4: WBPaper00006232
- dsl-2: WBPaper00034675
- dss-1: WBPaper00031869
- dxbp-1: WBPaper00029055; WBPaper00038444
- dyb-1: WBPaper00004614
- dyf-11: WBPaper00006525; WBPaper00031375
- dyf-18: WBPaper00006525; WBPaper00039866
- dyf-6 (Intraflagellar transport protein 46 homolog): WBPaper00027360
- dyn-1: WBPaper00002892; WBPaper00003275; WBPaper00006525; 1 more
- eaf-1: WBPaper00040146
- eak-7 (MTOR-associated protein MEAK7): WBPaper00006525; WBPaper00036472
- eat-20: WBPaper00003907
- eat-4: WBPaper00006525; WBPaper00045644
- ech-4: WBPaper00038378
- ect-2 (Protein ECT2): WBPaper00026774
- edc-3: WBPaper00055343
- eff-1: WBPaper00005122; WBPaper00025022
- efl-3: WBPaper00038399
- efn-4: WBPaper00005631
- egg-6: WBPaper00040698
- egl-1: WBPaper00057346
- egl-13: WBPaper00029055; WBPaper00042395
- egl-15 (Myoblast growth factor receptor egl-15;receptor protein-tyrosine kinase): WBPaper00005281; WBPaper00035260
- egl-17: WBPaper00003579; WBPaper00004362; WBPaper00005841; 1 more
- egl-18: WBPaper00004833; WBPaper00006429; WBPaper00029055; 1 more
- egl-2: WBPaper00003771; WBPaper00006525
- egl-20: WBPaper00037046
- egl-26: WBPaper00025135; WBPaper00046933
- egl-27: WBPaper00003578
- egl-30: WBPaper00006314
- egl-4: WBPaper00004562; WBPaper00005621; WBPaper00005774; 1 more
- egl-46: WBPaper00006247; WBPaper00053860
- egl-5: WBPaper00001767; WBPaper00003426; WBPaper00029055
- ego-1: WBPaper00025208; WBPaper00035270
- eif-1: WBPaper00006525; WBPaper00037125
- ekl-1 (Tudor domain-containing protein): WBPaper00035270
- ell-1: WBPaper00040146
- elo-2: WBPaper00005728
- elp-1: WBPaper00032363
- elt-2 (Transcription factor elt-2): WBPaper00003129; WBPaper00006525; WBPaper00029055; 2 more
- elt-3: WBPaper00003515; WBPaper00029055
- elt-4: WBPaper00006178
- elt-6: WBPaper00004833
- emb-9: WBPaper00002813; WBPaper00006525; WBPaper00059568
- ent-1: WBPaper00024337
- ent-2: WBPaper00024337
- enu-3.1: WBPaper00038105
- eol-1: WBPaper00045830
- eor-1: WBPaper00024373
- eor-2: WBPaper00024373
- epg-4: WBPaper00056905
- epg-5 (Ectopic P granules protein 5): WBPaper00056905
- epg-7: WBPaper00042170
- epg-8: WBPaper00037833
- epg-9: WBPaper00056905
- epi-1: WBPaper00006014; WBPaper00027758
- epn-1: WBPaper00006525; WBPaper00043929
- eps-8: WBPaper00006525; WBPaper00024614; WBPaper00032244
- eri-1 (3'-5' exonuclease eri-1): WBPaper00006382
- erm-1: WBPaper00006525; WBPaper00024233
- etr-1: WBPaper00038444
- ets-10 (ETS class transcription factor): WBPaper00056939
- ets-4: WBPaper00006525; WBPaper00029055; WBPaper00037624
- ets-5: WBPaper00004512; WBPaper00029055
- evl-20: WBPaper00005256
- exc-5: WBPaper00005032
- exo-3: WBPaper00055664
- exoc-7: WBPaper00040841
- eya-1: WBPaper00006525; WBPaper00062670
- F44A2.5: WBPaper00005281; WBPaper00038444
- F59E11.7: WBPaper00044679
- far-1: WBPaper00005754
- far-2: WBPaper00005754; WBPaper00027637
- far-3: WBPaper00005754; WBPaper00006525
- far-5: WBPaper00005754
- far-6: WBPaper00005754; WBPaper00006525
- fat-1: WBPaper00044659
- fat-3: WBPaper00005757
- fat-4: WBPaper00044659
- fat-5: WBPaper00027749
- fat-6: WBPaper00027749
- fat-7: WBPaper00006525; WBPaper00027749
- fax-1: WBPaper00006525; WBPaper00026828; WBPaper00029055
- fbf-1: WBPaper00005265
- fbl-1 (Fibulin-1): WBPaper00006525; WBPaper00026765
- fbxc-58: WBPaper00055957
- fdgt-1: WBPaper00042558
- feh-1: WBPaper00005169
- fem-1: WBPaper00002504
- fem-3: WBPaper00026926
- fer-1: WBPaper00002791
- fig-1: WBPaper00032317
- figl-1: WBPaper00041090
- fkb-1 (peptidylprolyl isomerase): WBPaper00041179
- fkb-2: WBPaper00041179
- fkb-3: WBPaper00029155; WBPaper00041179
- fkb-4: WBPaper00029155
- fkb-5: WBPaper00029155; WBPaper00041179
- fkb-6: WBPaper00006525; WBPaper00030836; WBPaper00041179
- fkh-10: WBPaper00005730
- fkh-6: WBPaper00005730; WBPaper00006485; WBPaper00055988
- fkh-7: WBPaper00005730; WBPaper00042262
- fkh-8 (Forkhead box protein pes-1): WBPaper00005730
- fkh-9: WBPaper00005730; WBPaper00042262
- flad-1 (FAD synthase;Molybdenum cofactor biosynthesis protein-like region): WBPaper00040734
- flcn-1 (Folliculin;Folliculin DENN domain-containing protein;UDENN FLCN/SMCR8-type domain-containing protein): WBPaper00042236
- flh-1: WBPaper00032187
- flh-2: WBPaper00032187
- fli-1: WBPaper00030927; WBPaper00031889
- fln-1: WBPaper00006525; WBPaper00037051
- fln-2: WBPaper00039984
- flp-18: WBPaper00006525; WBPaper00051453
- flr-1: WBPaper00003219
- flr-4: WBPaper00025117
- fmi-1: WBPaper00037648
- fog-3: WBPaper00004256
- fox-1: WBPaper00003390
- fozi-1: WBPaper00028855
- fre-1: WBPaper00006128
- frm-1 (Moesin/ezrin/radixin homolog 1): WBPaper00038274
- frpr-4: WBPaper00048822
- ftn-1: WBPaper00031227; WBPaper00042178
- ftn-2: WBPaper00006525; WBPaper00031227
- ftt-2: WBPaper00002793
- fut-1: WBPaper00029194
- fut-2: WBPaper00005523
- gad-1: WBPaper00003128
- gakh-1: WBPaper00053550
- gap-3: WBPaper00032198
- gar-3: WBPaper00006062
- gck-2: WBPaper00006525; WBPaper00055163
- gck-3: WBPaper00036434
- gcs-1: WBPaper00006024
- gcy-12: WBPaper00048635
- gei-17: WBPaper00055033
- gei-8: WBPaper00042128
- gem-1: WBPaper00005281; WBPaper00032439
- gem-4: WBPaper00006177
- ger-1: WBPaper00027362; WBPaper00029055
- ges-1: WBPaper00001695; WBPaper00002234
- gfi-3: WBPaper00037671
- gla-3: WBPaper00028398
- glb-1: WBPaper00027758; WBPaper00031066
- glb-18: WBPaper00006525; WBPaper00031066
- gld-1: WBPaper00002610; WBPaper00006218
- gld-2: WBPaper00005281; WBPaper00005437
- gld-3: WBPaper00005566
- glf-1: WBPaper00035194
- glh-1: WBPaper00001822
- glit-1: WBPaper00053621
- glo-1: WBPaper00025094
- glp-1: WBPaper00001180; WBPaper00001941; WBPaper00002045; 1 more
- glt-1: WBPaper00030901
- glt-3: WBPaper00030901
- gly-1: WBPaper00005030
- gly-12: WBPaper00003352; WBPaper00006525
- gly-13: WBPaper00003352
- gly-14: WBPaper00003352
- gly-15: WBPaper00005030
- gly-18: WBPaper00048465; WBPaper00052967
- gly-19: WBPaper00005030
- gly-2: WBPaper00005377
- gmd-2: WBPaper00027362
- goa-1: WBPaper00006525; WBPaper00059182
- gob-1: WBPaper00026837
- gon-1: WBPaper00006525; WBPaper00048391
- gon-14: WBPaper00026963
- gos-28: WBPaper00034768
- gpa-1: WBPaper00003453
- gpa-12: WBPaper00006266
- gpa-16 (Guanine nucleotide-binding protein alpha-16 subunit): WBPaper00005822
- gpa-2: WBPaper00002707
- gpa-3: WBPaper00002707
- gpb-1: WBPaper00002525
- gpd-3: WBPaper00001143; WBPaper00027758
- gpla-1 (Bursicon): WBPaper00035174
- grh-1: WBPaper00006017; WBPaper00006525
- grk-2: WBPaper00013467
- gro-1: WBPaper00004884
- gsa-1: WBPaper00002824
- gsp-2 (Serine/threonine-protein phosphatase PP1-beta): WBPaper00005980; WBPaper00006525; WBPaper00027758
- gsr-1: WBPaper00006525; WBPaper00042271
- gst-4 (Glutathione S-transferase 4): WBPaper00005888; WBPaper00006525
- gstk-1: WBPaper00035091
- gstk-2: WBPaper00035091
- gsto-1: WBPaper00031042
- gvd-1 (Mediator of RNA polymerase II transcription subunit 21): WBPaper00066528
- haf-2: WBPaper00006525; WBPaper00024561
- ham-3: WBPaper00006525; WBPaper00038444; WBPaper00042069
- hbl-1: WBPaper00003392; WBPaper00005909; WBPaper00029055
- hcf-1: WBPaper00032232
- hda-1: WBPaper00005214; WBPaper00006525; WBPaper00043890
- hda-2: WBPaper00062159
- henn-1: WBPaper00041020; WBPaper00041329
- heri-1 (Chromo domain-containing protein): WBPaper00055642
- hex-1: WBPaper00006525; WBPaper00030867
- hex-2: WBPaper00030867
- hex-3: WBPaper00030867
- hex-5: WBPaper00030867
- hgrs-1: WBPaper00026641
- hid-1: WBPaper00005281; WBPaper00006103
- hil-1: WBPaper00005366
- him-17: WBPaper00006525; WBPaper00024355
- him-4: WBPaper00002319; WBPaper00006525
- his-71: WBPaper00006525; WBPaper00028342; WBPaper00054191
- his-72: WBPaper00028342
- hlh-1: WBPaper00006525; WBPaper00032967
- hlh-10: WBPaper00004937; WBPaper00049921
- hlh-12: WBPaper00030804
- hlh-17: WBPaper00026651; WBPaper00031917
- hlh-2: WBPaper00002826; WBPaper00054218
- hlh-25: WBPaper00048624
- hlh-28: WBPaper00029063
- hlh-29: WBPaper00029063; WBPaper00041789
- hlh-4: WBPaper00049921; WBPaper00054218
- hlh-8: WBPaper00003174; WBPaper00006525
- hmg-1.2: WBPaper00003453; WBPaper00006525
- hmr-1: WBPaper00005031; WBPaper00055566
- hop-1: WBPaper00005564
- hpk-1: WBPaper00005756; WBPaper00053206
- hpl-1: WBPaper00005176
- hpl-2: WBPaper00005176
- hpo-9: WBPaper00062627
- hrg-1: WBPaper00031703; WBPaper00037674
- hrg-4: WBPaper00036738
- hrpr-1: WBPaper00024309
- hse-5 (D-glucuronyl C5-epimerase): WBPaper00006471
- hsp-12.6: WBPaper00004387
- hsp-16.2: WBPaper00004387
- hsp-16.20 (SHSP domain-containing protein): WBPaper00005740
- hsp-16.21: WBPaper00005740
- hsp-4: WBPaper00006525; WBPaper00027660
- hsp-43: WBPaper00004245
- hsp-6: WBPaper00006525; WBPaper00024269
- hsp-90: WBPaper00006057; WBPaper00006525; WBPaper00024680
- hst-2: WBPaper00006471; WBPaper00024916
- hst-3.1: WBPaper00041895
- hst-3.2: WBPaper00041895
- hst-6 (Heparan-sulfate 6-O-sulfotransferase): WBPaper00006471
- htz-1 (Histone H2A.V): WBPaper00032180
- hum-7: WBPaper00055566
- hyl-2: WBPaper00033113
